congenital disorder of glycosylation It
Homo sapiens, Alliance of Genome Resources disease annotations

A congenital disorder of glycosylation I that is characterized by a wide range of clinical manifestations, most commonly presenting with bifid uvula with or without cleft palate at birth, associated with growth delay, hepatopathy with elevated aminotransferase serum levels, myopathy (including exercise-related fatigue, exercise intolerance, muscle weakness), intermittent hypoglycemia, and dilated cardiomyopathy and/or cardiac arrest, due to decreased phosphoglucomutase 1 enzyme activity and has material basis in homozygous or compound heterozygous mutation in the PGM1 gene on chromosome 1p31.

Identifier: DOID:0080570
Synonyms: CDG1T; CDG It; CDGIt; congenital disorder of glycosylation 1t; congenital disorder of glycosylation type 1T; congenital disorder of glycosylation, type IT
Parent terms: is a congenital disorder of glycosylation type I; is a autosomal recessive disease; is a glycogen storage disease
Evidence codes: IAGP association of genotype and phenotype; IEA electronic annotation

Associated genes (2):
- PGM1 (phosphoglucomutase 1): implicated via orthology, IEA based on PGM1 (Sce), PGM2 (Sce) | implicated, IAGP
- PGM5 (phosphoglucomutase 5): implicated via orthology, IEA based on PGM1 (Sce), PGM2 (Sce)
